# nuclear dna-directed rna polymerase complex

Organism: Homo sapiens
Source: Harmonizome dataset COMPARTMENTS Curated Protein Localization Evidence Scores
Set type: cellular component
Association: protein-cellular component associations by integrating evidence from manual literature curation
Measurement: association by literature curation

A protein complex, located in the nucleus, that possesses DNA-directed RNA polymerase activity. (Gene Ontology, GO_0055029)

Genes (106):
- TAF3 (TATA-box binding protein associated factor 3)
- POLR3GL (RNA polymerase III subunit GL)
- PPARGC1A (PPARG coactivator 1 alpha)
- CTR9 (CTR9 component of Paf1/RNA polymerase II complex)
- TBP (TATA-box binding protein)
- PEX2 (peroxisomal biogenesis factor 2)
- POLR2E (RNA polymerase II, I and III subunit E)
- POLR2D (RNA polymerase II subunit D)
- POLR2G (RNA polymerase II subunit G)
- CDC73 (cell division cycle 73)
- POLR1C (RNA polymerase I and III subunit C)
- TAF2 (TATA-box binding protein associated factor 2)
- TAF9 (TATA-box binding protein associated factor 9)
- RPRD1A (regulation of nuclear pre-mRNA domain containing 1A)
- RPRD1B (regulation of nuclear pre-mRNA domain containing 1B)
- CCNH (cyclin H)
- RPRD2 (regulation of nuclear pre-mRNA domain containing 2)
- TAF5L (TATA-box binding protein associated factor 5 like)
- KAT2A (lysine acetyltransferase 2A)
- POLR2F (RNA polymerase II, I and III subunit F)
- POLR2A (RNA polymerase II subunit A)
- POLR2C (RNA polymerase II subunit C)
- MYO6 (myosin VI)
- RECQL5 (RecQ like helicase 5)
- TAF13 (TATA-box binding protein associated factor 13)
- TAF12 (TATA-box binding protein associated factor 12)
- TAF11 (TATA-box binding protein associated factor 11)
- TAF10 (TATA-box binding protein associated factor 10)
- PAF1 (PAF1 component of Paf1/RNA polymerase II complex)
- SKIC8 (SKI8 subunit of superkiller complex)
- MNAT1 (MNAT1 component of CDK activating kinase)
- RTF1 (RTF1 homolog, Paf1/RNA polymerase II complex component)
- POLR2B (RNA polymerase II subunit B)
- POLR2L (RNA polymerase II, I and III subunit L)
- POLR2I (RNA polymerase II subunit I)
- POLR2H (RNA polymerase II, I and III subunit H)
- POLR2K (RNA polymerase II, I and III subunit K)
- POLR2J (RNA polymerase II subunit J)
- CDK7 (cyclin dependent kinase 7)
- SUPT3H (SPT3 homolog, SAGA and STAGA complex component)
- TAF9B (TATA-box binding protein associated factor 9b)
- TAF4 (TATA-box binding protein associated factor 4)
- RPAP2 (RNA polymerase II associated protein 2)
- POLR3A (RNA polymerase III subunit A)
- TAF8 (TATA-box binding protein associated factor 8)
- ERCC2 (ERCC excision repair 2, TFIIH core complex helicase subunit)
- ERCC3 (ERCC excision repair 3, TFIIH core complex helicase subunit)
- POLR3F (RNA polymerase III subunit F)
- TADA3 (transcriptional adaptor 3)
- POLR3G (RNA polymerase III subunit G)
- POLR3D (RNA polymerase III subunit D)
- POLR3E (RNA polymerase III subunit E)
- POLR3B (RNA polymerase III subunit B)
- POLR3C (RNA polymerase III subunit C)
- URI1 (URI1 prefoldin like chaperone)
- GTF2H4 (general transcription factor IIH subunit 4)
- GCOM1 (GCOM1, MYZAP-POLR2M combined locus)
- POLR3H (RNA polymerase III subunit H)
- TAF5 (TATA-box binding protein associated factor 5)
- TAF6 (TATA-box binding protein associated factor 6)
- TAF7 (TATA-box binding protein associated factor 7)
- TRRAP (transformation/transcription domain associated protein)
- TBPL1 (TATA-box binding protein like 1)
- GTF2H3 (general transcription factor IIH subunit 3)
- MMS19 (MMS19 cytosolic iron-sulfur assembly component)
- GTF2H2 (general transcription factor IIH subunit 2)
- GTF2H1 (general transcription factor IIH subunit 1)
- LEO1 (LEO1 component of Paf1/RNA polymerase II complex)
- INTS11 (integrator complex subunit 11)
- ELP3 (elongator acetyltransferase complex subunit 3)
- INTS10 (integrator complex subunit 10)
- INTS12 (integrator complex subunit 12)
- ELP4 (elongator acetyltransferase complex subunit 4)
- INTS5 (integrator complex subunit 5)
- TAF1 (TATA-box binding protein associated factor 1)
- INTS3 (integrator complex subunit 3)
- INTS2 (integrator complex subunit 2)
- GTF2F1 (general transcription factor IIF subunit 1)
- INTS1 (integrator complex subunit 1)
- INTS7 (integrator complex subunit 7)
- GTF2A2 (general transcription factor IIA subunit 2)
- GTF2A1 (general transcription factor IIA subunit 1)
- INTS6 (integrator complex subunit 6)
- INTS4 (integrator complex subunit 4)
- INTS9 (integrator complex subunit 9)
- INTS8 (integrator complex subunit 8)
- ELP1 (elongator acetyltransferase complex subunit 1)
- POLR1F (RNA polymerase I subunit F)
- ELP2 (elongator acetyltransferase complex subunit 2)
- POLR1D (RNA polymerase I and III subunit D)
- POLR1E (RNA polymerase I subunit E)
- POLR1H (RNA polymerase I subunit H)
- POLR3K (RNA polymerase III subunit K)
- ZNF768 (zinc finger protein 768)
- SEM1 (SEM1 26S proteasome subunit)
- CCNC (cyclin C)
- TAF1L (TATA-box binding protein associated factor 1 like)
- TAF4B (TATA-box binding protein associated factor 4b)
- TAF7L (TATA-box binding protein associated factor 7 like)
- ERCC4 (ERCC excision repair 4, endonuclease catalytic subunit)
- GTF2E2 (general transcription factor IIE subunit 2)
- POLR1G (RNA polymerase I subunit G)
- GTF2F2 (general transcription factor IIF subunit 2)
- ERCC1 (ERCC excision repair 1, endonuclease non-catalytic subunit)
- POLR1A (RNA polymerase I subunit A)
- GTF2A1L (general transcription factor IIA subunit 1 like)
